Organism: Homo sapiens
Source: Harmonizome dataset DISEASES Text-mining Gene-Disease Association Evidence Scores
Set type: disease
Association: gene-disease associations from automated text-mining of biomedical literature
Measurement: association by text-mining

Genes (123):
- PAH (phenylalanine hydroxylase)
- QDPR (quinoid dihydropteridine reductase)
- PTS (6-pyruvoyltetrahydropterin synthase)
- SPR (sepiapterin reductase)
- GCH1 (GTP cyclohydrolase 1)
- PCBD1 (pterin-4 alpha-carbinolamine dehydratase 1)
- BTD (biotinidase)
- HMGCL (3-hydroxy-3-methylglutaryl-CoA lyase)
- BDH1 (3-hydroxybutyrate dehydrogenase 1)
- TPH1 (tryptophan hydroxylase 1)
- GPX5 (glutathione peroxidase 5)
- GPX4 (glutathione peroxidase 4)
- GPX1 (glutathione peroxidase 1)
- SLC1A5 (solute carrier family 1 member 5)
- TCTA (T cell leukemia translocation altered)
- TH (tyrosine hydroxylase)
- CKAP5 (cytoskeleton associated protein 5)
- NIPSNAP1 (nipsnap homolog 1)
- CSN1S1 (casein alpha s1)
- OXCT1 (3-oxoacid CoA-transferase 1)
- FGD1 (FYVE, RhoGEF and PH domain containing 1)
- PKLR (pyruvate kinase L/R)
- GALT (galactose-1-phosphate uridylyltransferase)
- PKM (pyruvate kinase M1/2)
- TTR (transthyretin)
- ENTPD8 (ectonucleoside triphosphate diphosphohydrolase 8)
- GCHFR (GTP cyclohydrolase I feedback regulator)
- ENTPD3 (ectonucleoside triphosphate diphosphohydrolase 3)
- MMD (monocyte to macrophage differentiation associated)
- UPB1 (beta-ureidopropionase 1)
- RPL13A (ribosomal protein L13a)
- PLXNB3 (plexin B3)
- ST6GALNAC1 (ST6 N-acetylgalactosaminide alpha-2,6-sialyltransferase 1)
- EFS (embryonal Fyn-associated substrate)
- OIT3 (oncoprotein induced transcript 3)
- QTRT1 (queuine tRNA-ribosyltransferase catalytic subunit 1)
- INPP5J (inositol polyphosphate-5-phosphatase J)
- ACAT1 (acetyl-CoA acetyltransferase 1)
- BCKDK (branched chain keto acid dehydrogenase kinase)
- HADHA (hydroxyacyl-CoA dehydrogenase trifunctional multienzyme complex subunit alpha)
- VIL1 (villin 1)
- IL31RA (interleukin 31 receptor A)
- MS4A3 (membrane spanning 4-domains A3)
- PGM1 (phosphoglucomutase 1)
- ADSL (adenylosuccinate lyase)
- G6PD (glucose-6-phosphate dehydrogenase)
- PRDM5 (PR/SET domain 5)
- TYR (tyrosinase)
- SOSTDC1 (sclerostin domain containing 1)
- GAA (alpha glucosidase)
- MLPH (melanophilin)
- CYP11A1 (cytochrome P450 family 11 subfamily A member 1)
- GCDH (glutaryl-CoA dehydrogenase)
- BGLAP (bone gamma-carboxyglutamate protein)
- SLC5A7 (solute carrier family 5 member 7)
- FABP3 (fatty acid binding protein 3)
- MVK (mevalonate kinase)
- SRSF5 (serine and arginine rich splicing factor 5)
- NFIA (nuclear factor I A)
- MGAM (maltase-glucoamylase)
- NFIB (nuclear factor I B)
- ZNF469 (zinc finger protein 469)
- PSPH (phosphoserine phosphatase)
- HADH (hydroxyacyl-CoA dehydrogenase)
- CAT (catalase)
- ASS1 (argininosuccinate synthase 1)
- UBE2H (ubiquitin conjugating enzyme E2 H)
- DHFR (dihydrofolate reductase)
- CS (citrate synthase)
- ALPG (alkaline phosphatase, germ cell)
- ALPP (alkaline phosphatase, placental)
- ALPL (alkaline phosphatase, biomineralization associated)
- GSTZ1 (glutathione S-transferase zeta 1)
- ACSS2 (acyl-CoA synthetase short chain family member 2)
- HMGCR (3-hydroxy-3-methylglutaryl-CoA reductase)
- MBP (myelin basic protein)
- SRSF3 (serine and arginine rich splicing factor 3)
- C1QTNF5 (C1q and TNF related 5)
- SLC43A2 (solute carrier family 43 member 2)
- ENTPD1 (ectonucleoside triphosphate diphosphohydrolase 1)
- DIO1 (iodothyronine deiodinase 1)
- ARSL (arylsulfatase L)
- HAL (histidine ammonia-lyase)
- NFIC (nuclear factor I C)
- CNDP1 (carnosine dipeptidase 1)
- GSR (glutathione-disulfide reductase)
- NFIX (nuclear factor I X)
- OTC (ornithine transcarbamylase)
- FTL (ferritin light chain)
- FTH1 (ferritin heavy chain 1)
- ADIPOQ (adiponectin, C1Q and collagen domain containing)
- PCCB (propionyl-CoA carboxylase subunit beta)
- SOD2 (superoxide dismutase 2)
- SELENOS (selenoprotein S)
- TERF2 (telomeric repeat binding factor 2)
- TPH2 (tryptophan hydroxylase 2)
- PCP2 (Purkinje cell protein 2)
- GML (glycosylphosphatidylinositol anchored molecule like)
- DNAH8 (dynein axonemal heavy chain 8)
- MDH1 (malate dehydrogenase 1)
- CUTA (cutA divalent cation tolerance homolog)
- GALE (UDP-galactose-4-epimerase)
- MYO5A (myosin VA)
- GLS (glutaminase)
- TMC6 (transmembrane channel like 6)
- DYNLRB1 (dynein light chain roadblock-type 1)
- PGD (phosphogluconate dehydrogenase)
- DDX21 (DExD-box helicase 21)
- SUOX (sulfite oxidase)
- INS (insulin)
- ASL (argininosuccinate lyase)
- ALB (albumin)
- LDHAL6B (lactate dehydrogenase A like 6B)
- CPA6 (carboxypeptidase A6)
- ACADS (acyl-CoA dehydrogenase short chain)
- PLEC (plectin)
- HEXA (hexosaminidase subunit alpha)
- TNXB (tenascin XB)
- DPYSL2 (dihydropyrimidinase like 2)
- TALDO1 (transaldolase 1)
- SZRD1 (SUZ RNA binding domain containing 1)
- ACP1 (acid phosphatase 1)
- ETFA (electron transfer flavoprotein subunit alpha)

Gene list: phenylketonuria
An amino acid metabolic disorder that is characterized by a mutation in the gene for the hepatic enzyme phenylalanine hydroxylase (PAH), rendering it nonfunctional. (Human Disease Ontology, DOID_9281)
